# increased defecation amount

Organism: Rattus norvegicus
Source: Rat Genome Database, Mammalian Phenotype annotations

increase in the amount of discharge of feces from the body

Genes whose perturbation gives this phenotype (2):
- Gad1 (glutamate decarboxylase 1): PMID:33293518
- Mc4r (melanocortin 4 receptor): PMID:21527895

Identifier: MP:0003867
Synonyms: increased defaecation amount
Parent terms: is a abnormal defecation amount
